GO term: DNA replication, removal of RNA primer
Species: Schizosaccharomyces pombe
Database: Gene Ontology annotations
Description: Removal of the Okazaki RNA primer from the lagging strand of replicating DNA, by a combination of the actions of DNA polymerase, DNA helicase and an endonuclease.
Identifier: GO:0043137
Synonyms: Okazaki initiator RNA removal
Parent terms: is a RNA catabolic process; part of DNA replication
Child terms with annotated genes: removal of RNA primer involved in mitotic DNA replication (4)
Aspect: biological process
Evidence codes: IBA biological aspect of ancestor; IEA electronic annotation

Genes annotated directly (2):
- rad2 (FEN-1 endonuclease Rad2): involved in, IEA
- rnh1 (ribonuclease H Rnh1): involved in, IBA

Further genes annotated to more specific terms (4):
- dna2 (DNA replication endonuclease-helicase Dna2)
- pfh1 (DNA repair and recombination protein)
- rnh202 (ribonuclease H2 complex subunit)
- rnh203 (ribonuclease H2 complex subunit)
